Organism: Rattus norvegicus
Source: Rat Genome Database disease ontology annotations
Evidence codes: ISO sequence orthology

Genes annotated directly (1):
- Foxe3 (forkhead box E3): ISO from OMIM

Disease: Familial Thoracic Aortic Aneurysm 11
Identifier: DOID:9005838
Synonyms: AAT11
Parent terms: is a thoracic aortic aneurysm
